Organism: Mus musculus
Source: Mouse Genome Informatics, Mammalian Phenotype annotations of single-gene genotypes

Genes whose perturbation gives this phenotype (8):
- Bcl3 (B cell leukemia/lymphoma 3): Bcl3<tm1Rie>/Bcl3<tm1Rie> PMID:12055593
- Ccr6 (C-C motif chemokine receptor 6): Ccr6<tm1Lira>/Ccr6<tm1Lira> PMID:16713979
- Ccr7 (C-C motif chemokine receptor 7): Ccr7<tm1Rfor>/Ccr7<tm1Rfor> PMID:10520991
- Nfkb1 (nuclear factor of kappa light polypeptide gene enhancer in B cells 1, p105): Nfkb1<tm1Bal>/Nfkb1<tm1Bal> PMID:12055593
- Nfkb2 (nuclear factor of kappa light polypeptide gene enhancer in B cells 2, p49/p100): Nfkb2<tm1Rsch>/Nfkb2<tm1Rsch> PMID:12055593
- Stk4 (serine/threonine kinase 4): Stk4<tm1.1Kina>/Stk4<tm1.1Kina> PMID:19339990
- Tnf (tumor necrosis factor): Tnf<tm1Ljo>/Tnf<tm1Ljo> PMID:15832287; Tnf<tm1Gkl>/Tnf<tm1Gkl> PMID:16751399
- Wipf1 (WAS/WASL interacting protein family, member 1): Wipf1<tm1Geha>/Wipf1<tm1Geha> PMID:17086554

Phenotype: abnormal Peyer's patch T cell area morphology
any structural anomaly of the Peyer's patch area normally occupied by T lymphocytes
Identifier: MP:0002392
Parent terms: is a abnormal Peyer's patch follicle morphology
